GO term: endonucleolytic cleavage to generate mature 5'-end of SSU-rRNA from (SSU-rRNA, 5.8S rRNA, LSU-rRNA)
Species: Arabidopsis thaliana
Database: Gene Ontology annotations
Description: Endonucleolytic cleavage between the 5'-External Transcribed Spacer (5'-ETS) and the 5' end of the SSU-rRNA of a tricistronic rRNA transcript that contains the Small Subunit (SSU) rRNA, the 5.8S rRNA, and the Large Subunit (LSU) rRNA in that order from 5' to 3' along the primary transcript, to produce the mature end of the SSU-rRNA.
Identifier: GO:0000472
Parent terms: is a endonucleolytic cleavage of tricistronic rRNA transcript (SSU-rRNA, 5.8S rRNA, LSU-rRNA); is a rRNA 5'-end processing; part of maturation of SSU-rRNA from tricistronic rRNA transcript (SSU-rRNA, 5.8S rRNA, LSU-rRNA)
Aspect: biological process
Evidence codes: IBA biological aspect of ancestor

Genes annotated directly: involved in, IBA (5):
- AT1G26530 (PIN domain-like family protein)
- AT2G46230 (PIN domain-like family protein)
- EMB2762 (CCAAT-binding factor)
- PUM23 (pumilio 23)
- TOZ (Transducin family protein / WD-40 repeat family protein)
